Set: CSK
Species: Homo sapiens
Database: Harmonizome dataset Kinase Library Tyrosine Kinome Atlas
Description: c-src tyrosine kinase.  (NCBI Entrez Gene Database, 1445)
Set type: kinase
Association: substrate-kinase associations from high-thorughput and low-thoroughput phosphoproteomics data
Measurement: protein expression by mass spectrometry

Genes (100):
- ARAP3 (ArfGAP with RhoGAP domain, ankyrin repeat and PH domain 3)
- CCT8 (chaperonin containing TCP1 subunit 8)
- MARVELD3 (MARVEL domain containing 3)
- NFYA (nuclear transcription factor Y subunit alpha)
- CD300LB (CD300 molecule like family member b)
- ARHGEF15 (Rho guanine nucleotide exchange factor 15)
- GTF2E1 (general transcription factor IIE subunit 1)
- LIFR (LIF receptor subunit alpha)
- ARHGEF40 (Rho guanine nucleotide exchange factor 40)
- CNOT9 (CCR4-NOT transcription complex subunit 9)
- TEX2 (testis expressed 2)
- OPHN1 (oligophrenin 1)
- CLEC12B (C-type lectin domain family 12 member B)
- TACC3 (transforming acidic coiled-coil containing protein 3)
- NAALADL2 (N-acetylated alpha-linked acidic dipeptidase like 2)
- DAB1 (DAB adaptor protein 1)
- UMPS (uridine monophosphate synthetase)
- SRCIN1 (SRC kinase signaling inhibitor 1)
- FAM107B (family with sequence similarity 107 member B)
- LSM14B (LSM family member 14B)
- CHAF1B (chromatin assembly factor 1 subunit B)
- PARD6B (par-6 family cell polarity regulator beta)
- PLXDC2 (plexin domain containing 2)
- ZNF512 (zinc finger protein 512)
- PELP1 (proline, glutamate and leucine rich protein 1)
- KCTD12 (potassium channel tetramerization domain containing 12)
- ARRDC3 (arrestin domain containing 3)
- CD300A (CD300a molecule)
- LILRB1 (leukocyte immunoglobulin like receptor B1)
- MAGI1 (membrane associated guanylate kinase, WW and PDZ domain containing 1)
- PDXDC1 (pyridoxal dependent decarboxylase domain containing 1)
- CEP170B (centrosomal protein 170B)
- JUN (Jun proto-oncogene, AP-1 transcription factor subunit)
- MAGED2 (MAGE family member D2)
- TBL1XR1 (TBL1X/Y related 1)
- USP25 (ubiquitin specific peptidase 25)
- PRRG1 (proline rich and Gla domain 1)
- TAF1B (TATA-box binding protein associated factor, RNA polymerase I subunit B)
- MCC (MCC regulator of Wnt signaling pathway)
- ARPC3 (actin related protein 2/3 complex subunit 3)
- PLS3 (plastin 3)
- NYAP2 (neuronal tyrosine-phosphorylated phosphoinositide-3-kinase adaptor 2)
- AP1AR (adaptor related protein complex 1 associated regulatory protein)
- ZNF169 (zinc finger protein 169)
- DAPP1 (dual adaptor of phosphotyrosine and 3-phosphoinositides 1)
- KBTBD11 (kelch repeat and BTB domain containing 11)
- MRPS27 (mitochondrial ribosomal protein S27)
- RABGAP1L (RAB GTPase activating protein 1 like)
- FCRL6 (Fc receptor like 6)
- MAT2A (methionine adenosyltransferase 2A)
- POLR1A (RNA polymerase I subunit A)
- DNAJC5 (DnaJ heat shock protein family (Hsp40) member C5)
- LOC102725035 (leukocyte immunoglobulin-like receptor subfamily B member 3)
- LILRB2 (leukocyte immunoglobulin like receptor B2)
- CHD2 (chromodomain helicase DNA binding protein 2)
- HAVCR2 (hepatitis A virus cellular receptor 2)
- MPZL1 (myelin protein zero like 1)
- PTPRB (protein tyrosine phosphatase receptor type B)
- MUC16 (mucin 16, cell surface associated)
- RGS14 (regulator of G protein signaling 14)
- EPB41L5 (erythrocyte membrane protein band 4.1 like 5)
- F5 (coagulation factor V)
- RFC5 (replication factor C subunit 5)
- GAB3 (GRB2 associated binding protein 3)
- WASHC5 (WASH complex subunit 5)
- FHOD1 (formin homology 2 domain containing 1)
- DDX41 (DEAD-box helicase 41)
- TXNIP (thioredoxin interacting protein)
- STRBP (spermatid perinuclear RNA binding protein)
- POLR2E (RNA polymerase II, I and III subunit E)
- HAVCR1 (hepatitis A virus cellular receptor 1)
- LY6G6F (lymphocyte antigen 6 family member G6F)
- EML4 (EMAP like 4)
- HDAC6 (histone deacetylase 6)
- CNBD2 (cyclic nucleotide binding domain containing 2)
- SPTLC2 (serine palmitoyltransferase long chain base subunit 2)
- GCSAM (germinal center associated signaling and motility)
- ARHGEF2 (Rho/Rac guanine nucleotide exchange factor 2)
- PSMB4 (proteasome 20S subunit beta 4)
- CKAP4 (cytoskeleton associated protein 4)
- PLD1 (phospholipase D1)
- ARHGAP5 (Rho GTPase activating protein 5)
- LURAP1L (leucine rich adaptor protein 1 like)
- MKNK1 (MAPK interacting serine/threonine kinase 1)
- PTPRH (protein tyrosine phosphatase receptor type H)
- NUMA1 (nuclear mitotic apparatus protein 1)
- RTN4 (reticulon 4)
- CRMP1 (collapsin response mediator protein 1)
- ALOX5 (arachidonate 5-lipoxygenase)
- FKBP5 (FKBP prolyl isomerase 5)
- KLRC1 (killer cell lectin like receptor C1)
- ERI1 (exoribonuclease 1)
- DMAP1 (DNA methyltransferase 1 associated protein 1)
- THEMIS2 (thymocyte selection associated family member 2)
- ZCCHC3 (zinc finger CCHC-type containing 3)
- ARHGAP35 (Rho GTPase activating protein 35)
- BYSL (bystin like)
- BRIX1 (biogenesis of ribosomes BRX1)
- SIPA1L1 (signal induced proliferation associated 1 like 1)
- CLIC5 (CLIC family member 5)
